# MP:0009538 abnormal synapse morphology

Organism: Mus musculus
Source: Enrichr library MGI Mammalian Phenotype 2017
Set type: genes associated with a phenotype

Genes (40):
- Nrn1 (neuritin 1)
- Igsf9 (immunoglobulin superfamily, member 9)
- Grid2 (glutamate receptor, ionotropic, delta 2)
- Rps6ka3 (ribosomal protein S6 kinase A3)
- Dact1 (dishevelled-binding antagonist of beta-catenin 1)
- Cacna1f (calcium channel, voltage-dependent, alpha 1F subunit)
- Cbln1 (cerebellin 1 precursor protein)
- Nrxn3 (neurexin III)
- App (amyloid beta precursor protein)
- Gabbr2 (gamma-aminobutyric acid type B receptor subunit 2)
- Gabrg2 (gamma-aminobutyric acid type A receptor, subunit gamma 2)
- Arhgef6 (Rac/Cdc42 guanine nucleotide exchange factor 6)
- Slc6a8 (solute carrier family 6 (neurotransmitter transporter, creatine), member 8)
- Ldlr (low density lipoprotein receptor)
- Erc2 (ELKS/RAB6-interacting/CAST family member 2)
- Shank3 (SH3 and multiple ankyrin repeat domains 3)
- Gpt2 (glutamic pyruvate transaminase (alanine aminotransferase) 2)
- Chmp2b (charged multivesicular body protein 2B)
- Syne2 (spectrin repeat containing, nuclear envelope 2)
- Lrrtm1 (leucine rich repeat transmembrane neuronal 1)
- Cacna1a (calcium channel, voltage-dependent, P/Q type, alpha 1A subunit)
- Zdhhc17 (zinc finger, DHHC domain containing 17)
- Rock2 (Rho-associated coiled-coil containing protein kinase 2)
- Gabra1 (gamma-aminobutyric acid type A receptor subunit alpha 1)
- Dgkb (diacylglycerol kinase, beta)
- Tnr (tenascin R)
- Nbea (neurobeachin)
- Cacng2 (calcium channel, voltage-dependent, gamma subunit 2)
- Unc13b (unc-13 homolog B)
- Slitrk3 (SLIT and NTRK-like family, member 3)
- Dlg3 (discs large MAGUK scaffold protein 3)
- Apoe (apolipoprotein E)
- Nedd4 (neural precursor cell expressed, developmentally down-regulated 4)
- Zdhhc8 (zinc finger, DHHC domain containing 8)
- Slc12a5 (solute carrier family 12, member 5)
- Pacsin1 (protein kinase C and casein kinase substrate in neurons 1)
- Caprin1 (cell cycle associated protein 1)
- En1 (engrailed 1)
- Stx1b (syntaxin 1B)
- Ror1 (receptor tyrosine kinase-like orphan receptor 1)
